Transcription factor: BHLHE40 (basic helix-loop-helix family member e40)
Species: Homo sapiens
Database: ChEA3 tissue library, circulatory
Content: genes co-expressed with the factor in samples of this tissue

Co-expressed genes (300):
NFKBID, TM4SF19, IER3, TNF, BTG3, MT1F, NDUFB4P11, EGR1, TENT4A, ERVK3-1, RPP21, KLF10, RPA3, RBBP8, ELOVL7, CHCHD6, LITAF, DLX1, VMO1, MPC2, ZC3H12A, EGR4, ZP3, ACOT4, DBNDD2,
IFT25, P2RX5, RP11-848P1.7, EAF2, RIPK4, C3orf80, GLA, DNAJB6, IFI30, KRT17, S100A3, SNRPA1, SRA1, NR4A2, SERTAD1, ABHD3, IRX2, DLX2, DUSP1, TM4SF19-DYNLT2B, BHLHE41, CTAGE8, SYP, MREG, TRIM36,
PTS, KCNAB2, JUNB, CLCF1, HEXIM1, IL36G, FUCA1, CYP27B1, EGR3, PLEKHG4B, MT1X, ZBTB2, MRPL36, MTCP1, EGR2, ATP6V0B, CA2, KLRC2, OSER1, GADD45B, TNFAIP2, AP000580.1, BAIAP2L1, DDX27, MLF1,
OR2AT1P, EIF4A3, SNX10, ABTB2, CTAGE4, ATF3, SLC25A33, DHDH, MT1M, OSCAR, MAP3K8, CYSTM1, RP3-486I3.4, WDR45, FOS, CHMP4A, RABGEF1, EBI3, RELT, HMSD, FAIM, ARHGEF35, KRT10, TMEM14B, TAF4B,
ELOC, GCHFR, HCAR3, SLCO4A1, SLC7A5, IFNLR1, ELOB, AQP9, SYT8, FAM241B, SLC35H1, COX17, CD83, NFKBIA, SDHB, SACK1H, TIPARP, ING2, PSME2, NBEAP3, RAB20, NMB, WTAP, EMBP1, SHANK2,
CDK5R2, CEBPB, NSUN5, MCUR1, ZFP36, KIRREL2, IAH1, ATP5PF, B4GALNT1, UCN2, AC245100.1, MRPS33, ID2, HSPA1A, TNNI2, TRIB1, NDUFB2, IGFLR1, PPIF, AURKC, NUAK2, SGPP2, CRIP1, CDH16, NUP210,
CD80, IL18, KRT16, HCAR2, BRIX1, CNNM4, MRPL20, UPP1, SLC31A2, SMAD7, HNF4G, ITGAE, MRPS24, TXN, CYBA, COCH, CDIPTOSP, NFS1, RPS7P3, NDUFAF6, OSM, PLBD1, NUDT1, TRAPPC2B, DLX4,
LHX1, BUD23, FCER1G, ZNF600, CH507-42P11.8, COX6A1, TIMM10, PDCD5, NFKBIZ, MUC12, AK6, MS4A4A, WWC1, ZFAND2A, ATP5MG, CKLF, OR7E38P, RP11-570J4.1, CMC2, TRGC2, CAMTA1, TZMP1, TRGC1, ARHGEF5, DDR1,
RHPN2, PRSS22, CLDN1, PIP4K2C, C1QA, CCL20, ZIC2, USP43, F8A1, BATF3, LAGE3, FAM81A, NCF2, UXT, PHF21B, AREG, SAT1, SDC4, MTCO2P2, ZNF177, ATP6V1F, MCIDAS, MAP7, G0S2, MRPL14,
GPR156, CKS2, RAB39B, SQOR, AC006978.6, LY86, RP11-173M1.5, MICOS10, DDIT3, NDUFS5, MRPL27, RP13-726E6.2, SPP1, IER2, COX20, HSD17B10, MED10, TSLIG1, CXCL3, RHEB, FTLP5, NEUROG2, IGSF6, LSR, RP11-43F13.1,
PPME1, MAP1LC3B2, SPINT2, HES6, CSPG5, LRRN4, DNPH1, MATN4, CCDC12, CCL3L3, MROH6, GRB7, CD53, OTX1, PDZK1IP1, FBXL16, SDS, RP11-763B22.3, SERF1B, DPH1, CCR5, KIAA0319, PIGH, NCBP2AS2, DNAI7,
CDKN2D, H2AB2, BCL2A1, ATP6V1G1, PAK1, MT1E, SUB1, TMEM81, SACK1B, LMX1B, FOSB, TBC1D2, KIAA0408, PLAUR, CTD-2410N18.5, MAPK8IP2, WAS, CEP72, HAUS8, GADD45A, RP11-692N5.2, CXCL2, NDUFB6, KMO, CRYBG2
